Organism: Homo sapiens
Source: Probes & Drugs

Targets (11):
- MAPT (microtubule associated protein tau): biochemical pActivity 5.58
- SKA: biochemical pActivity 5.67
- KMT2A (lysine methyltransferase 2A): biochemical pActivity 4.85
- PTPN11 (protein tyrosine phosphatase non-receptor type 11): biochemical pActivity 5.35
- LMNA (lamin A/C): biochemical pActivity 4.45
- HTT (huntingtin): biochemical pActivity 5.5
- SMN1 (survival of motor neuron 1, telomeric): biochemical pActivity 6.05
- FFP: biochemical pActivity 4.6
- RORC (RAR related orphan receptor C): biochemical pActivity 4.82
- MEN1 (menin 1): biochemical pActivity 4.85
- MAPK1 (mitogen-activated protein kinase 1): biochemical pActivity 4.45

Compound: WAY-310954
